Organism: Homo sapiens
Source: miEAA, miRWalk GO mature

microRNAs (13):
- hsa-miR-92a-3p
- hsa-miR-503-5p
- hsa-miR-26a-5p
- hsa-miR-215-5p
- hsa-miR-103a-3p
- hsa-miR-32-5p
- hsa-miR-16-5p
- hsa-miR-335-5p
- hsa-miR-186-5p
- hsa-miR-140-5p
- hsa-miR-192-5p
- hsa-miR-155-5p
- hsa-miR-106b-5p

microRNA set: GO0048864 stem cell development
